# HP_ABNORMAL_PORTAL_VENOUS_SYSTEM_MORPHOLOGY

Organism: Homo sapiens
Source: MSigDB 2026.2.Hs, Human Phenotype Ontology

Abnormal portal venous system morphology. Any structural anomaly of the portal venous system, which comprises all of the veins draining the abdominal part of the digestive tract, including the lower esophagus but excluding the lower anal canal. The portal vein conveys blood from viscera and ramifies like an artery at the liver, ending at the sinusoids. Tributaries of the portal vein, which make up the portal venous system, are the splenic, superior mesenteric, left gastric, right gastric, paraumbilical, and cystic veins. [PMID:11796904]

Members (13):
PIEZO1, SERPINC1, JAK2, NOTCH1, KIF20A, KCNN4, RECQL4, F8, SLC4A1, PIGM, MET, PSKH1, CTNNB1

Exact source: HP:0031941
